Gene list: Thoracic thymus_CT1_natural killer cell
Species: Homo sapiens
Database: Harmonizome dataset HuBMAP ASCT+B Annotations
Link: http://purl.obolibrary.org/obo/CL_0000623
Set type: cell type
Association: gene-cell type associations from curated genetic association studies
Measurement: association by various assays and literature curation

Genes (10):
CMC1 GNLY HOPX KLRB1 KLRC1 KLRD1 KLRF1 NKG7 TYROBP XCL2
